Set: genetic anticipation
Species: Homo sapiens
Database: Harmonizome dataset HPO Gene-Disease Associations
Description: A mode of inheritance in which the severity of a disorder increases or the age of onset decreases as the disorder is passed from one generation to the next. (Human Phenotype Ontology, HP_0003743)
Link: http://compbio.charite.de/hpoweb/showterm?id=HP:0003743
Set type: phenotype
Association: gene-phenotype associations by mapping disease genes to disease phenotypes
Measurement: association by data aggregation

Genes (8):
- ATN1 (atrophin 1)
- ATXN1 (ataxin 1)
- ATXN10 (ataxin 10)
- ATXN2 (ataxin 2)
- ATXN3 (ataxin 3)
- ATXN7 (ataxin 7)
- CACNA1A (calcium voltage-gated channel subunit alpha1 A)
- SPAST (spastin)
